Gene set: Fuchs
Species: Homo sapiens
Database: Harmonizome dataset DisGeNET Gene-Disease Associations
Link: https://www.disgenet.org/browser/0/1/0/C4699184
Set type: disease
Association: gene-disease associations curated from genetic association studies
Measurement: genetic association by data aggregation from genome-wide association and other genetic association studies

Genes (10):
ACTB, BAG3, ICAM1, IL2, POTEF, PTPRG, TCF4, TGFBI, THAP1, ZEB1
